Relations of Homo sapiens PSENEN in curated interaction databases, through Pathway Commons

PSENEN interacts with ADAM10 (IntAct) [PMID 30538620]; APBB1 (HPRD) [PMID 14572442]; APH1A (BIND/IntAct/DIP/BioGRID/HPRD) [PMID 12740439, 14572442, 15322109, 15474363, 17911105, 18667537 and 4 more]; APH1B (BioGRID) [PMID 15474363]; APP (IntAct) [PMID 32814053]; ARGLU1 (BioGRID) [PMID 33961781]; BACE1 (IntAct) [PMID 30538620]; BSG (IntAct) [PMID 15890777]; CDK11B (BioGRID) [PMID 33961781]; CLASP2 (BioGRID) [PMID 33961781]; CRB3 (IntAct/BioGRID) [PMID 32296183]; CREB3 (IntAct/BioGRID) [PMID 21516116]; CXCR6 (BioGRID) [PMID 33961781]; CYTH1 (IntAct) [PMID 32814053]; DCAF13 (BioGRID) [PMID 33961781]; DDX46 (BioGRID) [PMID 33961781]; DHX16 (BioGRID) [PMID 33961781]; DHX38 (BioGRID) [PMID 33961781]; DIDO1 (BioGRID) [PMID 33961781]; DNTTIP2 (BioGRID) [PMID 33961781]; ELOA (BioGRID) [PMID 33961781]; ERICH1 (BioGRID) [PMID 33961781]; ERLIN2 (BioGRID) [PMID 22771797]; ESCO2 (BioGRID) [PMID 33961781]; ESF1 (BioGRID) [PMID 33961781].
PSENEN interacts with FOCAD (BioGRID) [PMID 33961781]; FRA10AC1 (BioGRID) [PMID 33961781]; FTL (IntAct) [PMID 23685131]; FYN (IntAct) [PMID 32814053]; GCFC2 (BioGRID) [PMID 33961781]; GSAP (BioGRID) [PMID 20811458]; GTF2F1 (BioGRID) [PMID 33961781]; GTF2F2 (BioGRID) [PMID 33961781]; GTPBP4 (BioGRID) [PMID 33961781]; HABP4 (BioGRID) [PMID 33961781]; HNF4A (BIND) [PMID 14988562]; KIF1C (BioGRID) [PMID 33961781]; LSG1 (BioGRID) [PMID 33961781]; MAP3K20 (BioGRID) [PMID 33961781]; MAP7 (BioGRID) [PMID 33961781]; MAP9 (BioGRID) [PMID 33961781]; MFAP1 (BioGRID) [PMID 33961781]; MTDH (BioGRID) [PMID 33961781]; NCSTN (BIND/IntAct/DIP/BioGRID/HPRD) [PMID 12198112, 14572442, 15322109, 15890777, 16641999, 18201567 and 4 more]; NEMF (BioGRID) [PMID 33961781]; NOB1 (BioGRID) [PMID 33961781]; NSRP1 (BioGRID) [PMID 33961781]; NUMB (BioGRID) [PMID 33961781]; OTUD4 (BioGRID) [PMID 33961781]; PARD3 (BioGRID) [PMID 33961781].
PSENEN interacts with PKHD1 (BioGRID) [PMID 33961781]; PPIG (BioGRID) [PMID 33961781]; PRPF38A (BioGRID) [PMID 33961781]; PRPF38B (BioGRID) [PMID 33961781]; PRRC2A (BioGRID) [PMID 33961781]; PRRC2B (BioGRID) [PMID 33961781]; PSEN1 (BIND/IntAct/DIP/BioGRID/HPRD) [PMID 12198112, 12639958, 14572442, 15322109, 15474363, 16641999 and 5 more]; PSEN2 (BioGRID/HPRD) [PMID 12198112, 15474363, 22074918]; RBM14 (BioGRID) [PMID 33961781]; RBM15B (BioGRID) [PMID 33961781]; RBM26 (BioGRID) [PMID 33961781]; RBMXL1 (BioGRID) [PMID 33961781]; RRP36 (BioGRID) [PMID 33961781]; RSRC2 (BioGRID) [PMID 33961781]; SAFB2 (BioGRID) [PMID 33961781]; SCAF11 (BioGRID) [PMID 33961781]; SCAF4 (BioGRID) [PMID 33961781]; SLC10A2 (IntAct/BioGRID) [PMID 32296183]; SLC10A6 (IntAct/BioGRID) [PMID 32296183]; SLC7A3 (BioGRID) [PMID 33961781]; SLTM (BioGRID) [PMID 33961781]; SLX9 (BioGRID) [PMID 33961781]; SMG6 (BioGRID) [PMID 33961781]; SNIP1 (BioGRID) [PMID 33961781]; SNRNP27 (BioGRID) [PMID 33961781].
PSENEN interacts with SNW1 (BioGRID) [PMID 33961781]; THBD (IntAct/BioGRID) [PMID 21988832]; TJP1 (BioGRID) [PMID 33961781]; TJP2 (BioGRID) [PMID 33961781]; TMED10 (IntAct/HPRD) [PMID 16641999]; TMED2 (IntAct) [PMID 16641999]; TOP3B (BioGRID) [PMID 33961781]; USP36 (BioGRID) [PMID 33961781]; UTP11 (BioGRID) [PMID 33961781]; UTP18 (BioGRID) [PMID 33961781]; VIRMA (BioGRID) [PMID 33961781]; WBP11 (BioGRID) [PMID 33961781]; ZC3H13 (BioGRID) [PMID 33961781]; ZC3H4 (BioGRID) [PMID 33961781]; ZFC3H1 (BioGRID) [PMID 33961781]; ZGPAT (BioGRID) [PMID 33961781].
PSENEN is in a complex with APH1A (IntAct/CORUM) [PMID 10206645, 12740439, 12794186, 14681455, 15274632, 15286082 and 4 more]; APH1B (IntAct/CORUM) [PMID 10206645, 14681455, 15274632, 15286082, 26280335]; BSG (CORUM) [PMID 15890777]; DLL1 (CORUM) [PMID 12794186]; NCSTN (IntAct/CORUM) [PMID 10206645, 12740439, 12794186, 14681455, 15274632, 15286082 and 4 more]; PSEN1 (CORUM) [PMID 12740439, 12794186, 15274632, 15286082, 15890777, 16636269 and 1 more]; PSEN2 (CORUM) [PMID 15286082]; TMED10 (CORUM) [PMID 16641999].